Kinase: MAPKAPK2/Mapkapk2
Species: Mus musculus
Database: PTMsigDB
Category: kinase substrate sites curated by PhosphoSitePlus

Substrates and sites (7):
- Ube2j1 (ubiquitin-conjugating enzyme E2J 1): S184
- Hnrnpa0 (heterogeneous nuclear ribonucleoprotein A0): S84
- Ripk1 (receptor (TNFRSF)-interacting serine-threonine kinase 1): S336; S321
- Zfp36 (zinc finger protein 36): T249; S316; S52; S176; S264; S178; S58; S266; S85; T84; S105; T250
- Hspb1 (heat shock protein family B (small) member 1): S15
- Tfcp2l1 (transcription factor CP2-like 1): S393; S397
- Cebpb (CCAAT/enhancer binding protein beta): T188
